microRNA set: WP259 Nifedipine Activity
Species: Homo sapiens
Database: miEAA, miRWalk Pathways mature

microRNAs (26):
hsa-let-7b-5p, hsa-miR-101-3p, hsa-miR-124-3p, hsa-miR-128-3p, hsa-miR-15b-5p, hsa-miR-181a-5p, hsa-miR-18a-5p, hsa-miR-193b-3p, hsa-miR-199a-3p, hsa-miR-23b-3p, hsa-miR-24-3p, hsa-miR-26b-5p, hsa-miR-27b-3p, hsa-miR-28-5p, hsa-miR-30a-5p, hsa-miR-30c-5p, hsa-miR-320a-3p, hsa-miR-335-5p, hsa-miR-34a-5p, hsa-miR-424-5p, hsa-miR-497-5p, hsa-miR-615-3p, hsa-miR-766-3p, hsa-miR-769-5p, hsa-miR-92b-3p,
hsa-miR-93-3p
